GO term: positive regulation of lymphotoxin A production
Species: Homo sapiens
Database: Gene Ontology annotations
Description: Any process that activates or increases the frequency, rate, or extent of lymphotoxin A production.
Identifier: GO:0032761
Synonyms: positive regulation of LTA production; positive regulation of lymphotoxin-alpha production; positive regulation of TNF-beta production; positive regulation of tumor necrosis factor-beta production; up regulation of lymphotoxin A production; up-regulation of lymphotoxin A production
Parent terms: is a regulation of lymphotoxin A production; is a positive regulation of protein metabolic process; is a positive regulation of tumor necrosis factor superfamily cytokine production
Regulates: positively regulates lymphotoxin A production
Aspect: biological process
Evidence codes: IDA direct assay; NAS non-traceable author statement

Genes annotated directly (3):
- BCL10 (BCL10 immune signaling adaptor): acts upstream of, NAS PMID:16647297
- CD86 (CD86 molecule): involved in, NAS PMID:9915850
- IL17F (interleukin 17F): involved in, IDA PMID:11591732
